Set: GOBP_APOPTOTIC_PROCESS_INVOLVED_IN_MORPHOGENESIS
Species: Mus musculus
Database: MSigDB 2026.2.Mm, GO biological process
Description: apoptotic process involved in morphogenesis
Exact source: GO:0060561

Members (29):
- Spi1 (Spi-1 proto-oncogene)
- Notch1 (notch 1)
- Wnt7b (WNT family member 7B)
- Hand2 (heart and neural crest derivatives expressed 2)
- Ppp2r1b (protein phosphatase 2, regulatory subunit A, beta)
- Fzd5 (frizzled class receptor 5)
- Tnfrsf1b (tumor necrosis factor receptor superfamily, member 1b)
- Lef1 (lymphoid enhancer binding factor 1)
- Ccn1 (cellular communication network factor 1)
- Nkx2-5 (NK2 homeobox 5)
- Scrib (scribbled planar cell polarity)
- Jag2 (jagged 2)
- Foxc1 (forkhead box C1)
- Bcl2l11 (BCL2 like 11)
- Tgfb2 (transforming growth factor, beta 2)
- Bax (BCL2-associated X protein)
- Lrp5 (low density lipoprotein receptor-related protein 5)
- Bak1 (BCL2-antagonist/killer 1)
- Bmp7 (bone morphogenetic protein 7)
- Tnfrsf1a (tumor necrosis factor receptor superfamily, member 1a)
- Pml (promyelocytic leukemia)
- Cdkn2a (cyclin dependent kinase inhibitor 2A)
- Cryab (crystallin, alpha B)
- Fgf4 (fibroblast growth factor 4)
- Tgfbr3 (transforming growth factor, beta receptor III)
- Cryaa (crystallin, alpha A)
- Foxc2 (forkhead box C2)
- B4galt1 (UDP-Gal:betaGlcNAc beta 1,4- galactosyltransferase, polypeptide 1)
- Vdr (vitamin D (1,25-dihydroxyvitamin D3) receptor)
